# Zbtb20 (zinc finger and BTB domain containing 20)

Organism: Mus musculus
Source: TFLink, small- and large-scale evidence

Targets (1):
- Sox9 (SRY (sex determining region Y)-box 9)
